Gene set: Ballismus
Species: Homo sapiens
Database: Harmonizome dataset DisGeNET Gene-Disease Associations
Link: https://www.disgenet.org/browser/0/1/0/C0752196
Set type: disease
Association: gene-disease associations curated from genetic association studies
Measurement: genetic association by data aggregation from genome-wide association and other genetic association studies

Genes (7):
- CP (ceruloplasmin)
- DRD2 (dopamine receptor D2)
- HTR2A (5-hydroxytryptamine receptor 2A)
- KCNJ6 (potassium inwardly rectifying channel subfamily J member 6)
- OPRM1 (opioid receptor mu 1)
- PDYN (prodynorphin)
- PPP1R1B (protein phosphatase 1 regulatory inhibitor subunit 1B)
